Organism: Schizosaccharomyces pombe
Source: PomBase single-locus phenotype annotations

Genes whose perturbation gives this phenotype (3):
- mph1 (dual-specificity protein kinase Mph1): mph1+ (wild_type, Overexpression, microscopy) PMID:21664573
- mis4 (adherin Mis4): mis4-242 (amino_acid_mutation, Not assayed or wild type, microscopy) PMID:11882285
- ctf1 (cleavage and polyadenylation specificity factor complex subunit Ctf1): ctf1delta (deletion, microscopy) PMID:28567704

Phenotype: increased protein localization to kinetochore during mitotic M phase
A cell phenotype observed in the vegetative growth phase of the life cycle in which the localization of a protein to the kinetochore of a chromosome is increased during mitotic M-phase.
Identifier: FYPO:0005735
Synonyms: increased protein localisation to kinetochore during mitosis; increased protein localization to kinetochore during mitotic nuclear division
Parent terms: is a increased protein localization to kinetochore during vegetative growth; is a abnormal protein localization to kinetochore during mitotic M phase
